Gordon Holmes syndrome
Mus musculus, Alliance of Genome Resources disease annotations

An inherited metabolic disorder characterized by progressive cognitive decline, dementia, hypogonadotropic hypogonadism, and variable movement disorders resulting from disordered ubiquitination that has material basis in homozygous or compound heterozygous mutation in the RNF216 gene on chromosome 7p22.1.

Identifier: DOID:0111587
Synonyms: CAHH; cerebellar ataxia and hypogonadotropic hypogonadism; cerebellar ataxia-hypogonadism syndrome; deficiency of luteinizing hormone-releasing hormone with ataxia; GDHS; LHRH deficiency and ataxia
Parent terms: is a autosomal recessive disease; is a cerebellar ataxia; is a hypogonadotropic hypogonadism; is a inherited metabolic disorder
Evidence codes: IEA electronic annotation

Associated genes (3):
- Pnpla6 (patatin-like phospholipase domain containing 6): implicated via orthology, IEA based on PNPLA6 (Hsa), sws (Dme)
- Pnpla7 (patatin-like phospholipase domain containing 7): implicated via orthology, IEA based on sws (Dme)
- Rnf216 (ring finger protein 216): implicated via orthology, IEA based on RNF216 (Hsa)
